Organism: Rattus norvegicus
Source: Gene Ontology annotations
Aspect: cellular component
Evidence codes: EXP inferred from experiment; IBA biological aspect of ancestor; IDA direct assay; IEA electronic annotation; ISO sequence orthology; ISS sequence or structural similarity; TAS traceable author statement

Genes annotated directly (36):
- Abcd1 (ATP binding cassette subfamily D member 1): is active in, IBA; ISO | located in, IDA PMID:8900413; ISS; IEA; ISO
- Abcd2 (ATP binding cassette subfamily D member 2): is active in, IBA; IEA; ISO | located in, IDA PMID:14561759; EXP PMID:28258215; IEA; ISO
- Abcd3 (ATP binding cassette subfamily D member 3): is active in, IBA | located in, EXP PMID:10207018; IDA PMID:11883951; IDA PMID:14561759; IEA; 1 more
- Acsl1 (acyl-CoA synthetase long-chain family member 1): located in, IDA PMID:14561759; IEA
- Agps (alkylglycerone phosphate synthase): located in, ISS; IEA
- Arf1 (ARF GTPase 1): located in, IDA PMID:16100119
- Cav1 (caveolin 1): located in, IDA PMID:20146263
- Decr2 (2,4-dienoyl-CoA reductase 2): located in, IDA PMID:10333503
- Dhrs7b (dehydrogenase/reductase 7B): is active in, ISO | located in, ISS; IEA; ISO
- Far1 (fatty acyl CoA reductase 1): is active in, IBA | located in, ISS; IEA; ISO
- Fis1 (fission, mitochondrial 1): is active in, IBA | located in, EXP PMID:15979461; IDA PMID:16107562; ISS; IEA; 1 more
- Gnpat (glyceronephosphate O-acyltransferase): is active in, IBA | located in, TAS PMID:11369596; IDA PMID:9459311; IEA; ISO
- Hmgcr (3-hydroxy-3-methylglutaryl-CoA reductase): is active in, IBA | located in, ISS; IEA; ISO
- Mgst1 (microsomal glutathione S-transferase 1): located in, IDA PMID:16385473
- Pecr: located in, ISS PMID:10811639
- Pex1: is active in, IBA; ISO | located in, IDA PMID:14561759; IEA; ISO
- Pex10: is active in, IBA; IEA; ISO | located in, IDA PMID:14561759; IEA; ISO
- Pex11a: is active in, IBA | located in, IDA PMID:14561759; IDA PMID:9548716; IEA; ISS; 1 more
- Pex11b: is active in, IBA | located in, IDA PMID:14561759; IEA; ISO
- Pex11g: is active in, IBA | located in, IEA; ISO
- Pex12: is active in, IDA PMID:9354782; IBA; ISO | located in, IDA PMID:11397814; IDA PMID:14561759; IEA; ISO
- Pex13: is active in, IBA; ISO | located in, IDA PMID:11397814; IDA PMID:14561759; EXP PMID:30414318; IEA; 1 more
- Pex14: is active in, IBA; ISO | located in, IDA PMID:11397814; IDA PMID:12488033; IDA PMID:14561759; EXP PMID:30414318; 3 more
- Pex16: is active in, IBA | located in, IDA PMID:14561759; IEA; ISO
- Pex19: is active in, IBA | located in, ISS; IEA; ISO
- Pex2: is active in, IBA | located in, IDA PMID:10348921; IDA PMID:14561759; EXP PMID:1750930; IDA PMID:8035823; 2 more
- Pex26: is active in, ISO | located in, IEA; ISO
- Pex3: is active in, IBA | located in, IDA PMID:10848631; IDA PMID:14561759; IDA PMID:19114594; TAS; 2 more
- Pex5: is active in, IBA | located in, IDA PMID:11397814; IDA PMID:14561759
- Pex5l: is active in, IBA
- Pex6: is active in, IBA; IEA; ISO | located in, IDA PMID:14561759; ISS; IEA; ISO
- Pxmp2: is active in, IBA | located in, IDA PMID:11590176; IDA PMID:14561759; IDA PMID:8422909; IEA; 1 more
- Pxmp4: is active in, IBA | located in, IDA PMID:10366717; IDA PMID:14561759; IEA; ISO
- Slc27a2 (solute carrier family 27 member 2): is active in, IBA | located in, IDA (part of liver) PMID:10640429; IDA PMID:14561759; IEA; ISO; 1 more
- Tmem135 (transmembrane protein 135): is active in, IEA; ISO | located in, IEA
- Trim37 (tripartite motif-containing 37): is active in, ISO | located in, IEA; ISO

Genes annotated directly: located in, ISS; IEA; ISO (5):
Atad1 Tmem35a Syt7 Fndc5 Plaat3

Genes annotated directly: located in, ISO (7):
Acox1, Mavs, Aldh3a2, Dhrs4, Slc22a21, Marchf5, Mpv17l

Genes annotated directly: located in, IEA (5):
Acbd5, Acbd5l1, Acsl3, Acsl6, Nbr1

Genes annotated directly: located in, IEA; ISO (6):
- Cat (catalase)
- Far2 (fatty acyl CoA reductase 2)
- Pjvk (pejvakin)
- Pnpla8 (patatin like domain 8, phospholipase A2)
- Rab8b (RAB8B, member RAS oncogene family)
- Slc25a17 (solute carrier family 25 member 17)

GO term: peroxisomal membrane
The lipid bilayer surrounding a peroxisome.
Identifier: GO:0005778
Synonyms: peroxisome membrane
Parent terms: is a microbody membrane; part of peroxisome
